increased testis tumor incidence
Mus musculus, Mouse Genome Informatics, Mammalian Phenotype annotations of single-gene genotypes

greater than the expected number of abnormal rapidly proliferating cells in the testis, usually in the form of a distinct mass, occurring in a specific population in a given time period

Identifier: MP:0006262
Synonyms: increased testicular tumor incidence; increased testicular tumour incidence; increased testis tumour incidence
Parent terms: is a abnormal testis morphology; is a increased gonad tumor incidence; is a increased gland tumor incidence
Child terms with annotated genes: increased testicular teratoma incidence (4); increased Leydig cell tumor incidence (3)

Genes whose perturbation gives this phenotype (11):
- Ar (androgen receptor): Ar<Tfm>/Y PMID:18401008
- Cdkn2c (cyclin dependent kinase inhibitor 2C): Cdkn2c<tm1Bbd>/Cdkn2c<tm1Bbd> PMID:10880462
- Dnd1 (DND microRNA-mediated repression inhibitor 1): Dnd1<Ter>/Dnd1<+> PMID:3860691; Dnd1<Ter>/Dnd1<+> PMID:23773267
- Fzr1 (fizzy and cell division cycle 20 related 1): Fzr1<tm1.1Mama>/Fzr1<+> PMID:18552834
- Inha (inhibin alpha): Inha<tm1Bay>/Inha<tm1Bay> PMID:17652186; Inha<tm1Bay>/Inha<tm1Bay> PMID:12855748
- Men1 (multiple endocrine neoplasia 1): Men1<tm1.1Ctre>/Men1<+> PMID:17409423; Men1<tm1Zqw>/Men1<+> PMID:12819299; Men1<tm1Rvt>/Men1<+> PMID:19620250
- Ndrg2 (N-myc downstream regulated gene 2): Ndrg2<tm1Kmori>/Ndrg2<+> PMID:24569712
- Nr0b1 (nuclear receptor subfamily 0, group B, member 1): Nr0b1<tm1.1Lja>/Y PMID:11564714
- Sf1 (splicing factor 1): Sf1<Gt(XD130)Byg>/Sf1<+> PMID:20736371
- Sptbn1 (spectrin beta, non-erythrocytic 1): Sptbn1<tm1Mish>/Sptbn1<+> PMID:20739274
- Trp53 (transformation related protein 53): Trp53<tm2Thst>/Trp53<tm2.1Thst> PMID:31483066; Trp53<tm2.1Thst>/Trp53<tm2.1Thst> PMID:31483066

Further genes annotated to more specific terms (4):
- Cdkn1a (cyclin dependent kinase inhibitor 1A)
- Cop1 (COP1, E3 ubiquitin ligase)
- Kitl (kit ligand)
- Nbn (nibrin)
